caudal regression syndrome
Danio rerio, Alliance of Genome Resources disease annotations

A physical disorder that is characterized by impairment of the development of the lower half of the body.

Identifier: DOID:0080700
Synonyms: agenesis of sacrum; caudal dysgenesis syndrome; caudal dysplasia sequence; caudal regression sequence; Hypoplasia of sacrum; Lumbosacral agenesis
Parent terms: is a physical disorder; is a meningocele; is a Multiple Abnormalities
Evidence codes: IEA electronic annotation

Associated genes (2):
- vangl1 (VANGL planar cell polarity protein 1): implicated via orthology, IEA based on VANGL1 (Hsa)
- zbtb16a (zinc finger and BTB domain containing 16a): implicated via orthology, IEA based on Zbtb16 (Rno)
